termination of RNA polymerase III transcription
Arabidopsis thaliana, Gene Ontology annotations

A transcription termination process that completes the production of a primary RNA polymerase II transcript. RNA polymerase III has an intrinsic ability to terminate transcription upon incorporation of at least 4 contiguous U residues.

Identifier: GO:0006386
Synonyms: RNA polymerase III transcription termination; transcription termination from Pol III promoter; transcription termination from RNA polymerase III promoter
Parent terms: is a DNA-templated transcription termination; part of transcription by RNA polymerase III
Aspect: biological process
Evidence codes: IBA biological aspect of ancestor

Genes annotated directly (2):
- AT1G01210 (DNA-directed RNA polymerase, subunit M, archaeal): involved in, IBA
- AT4G07950 (DNA-directed RNA polymerase, subunit M, archaeal): involved in, IBA
